MAPK3 (mitogen-activated protein kinase 3)
Homo sapiens, KEA3, PTMsigDB library

Content: substrates from PTMsigDB

Substrates (155):
TAL2, TOP2A, ABI1, TP53, CIITA, CDKN1A, THRB, LRP6, SP1, IL2RB, BCL2, RUNX1, CREM, BCL6, KRT8, EWSR1, TTK, RAF1, CEBPB, GATA6, MYLK, NCOA2, RARG, LIMA1, SP3,
PDE4D, HNRNPK, GAB2, PGR, BANP, MED14, RPS3, PML, MARCKS, EIF4EBP1, PALLD, CTTN, STAT5A, MBP, FOXO3, ARHGEF2, DAPK1, ASB2, TSC2, ETV6, NOS2, RUNX2, CIC, SMAD2, BLVRA,
CASP9, MCRIP1, SPHK1, CASP8, GSK3B, HDAC6, EGFR, WASF2, BRAF, KARS1, MAP2K1, CANX, ARRB1, LAT, NFATC1, NCOA1, PXN, MTMR2, STAT1, EXOC7, CDK2, TH, DUSP6, GORASP2, MAPT,
MCL1, HSPB8, CAPN2, ESR1, MAGEA11, PLCB1, FBXW7, HSF1, RHOA, DNM1L, ERBB2, BCL2L11, TOB1, GTF2I, BAD, RRAS2, SREBF2, NCF1, RRN3, PIP5K1C, MAPK7, PTPN12, RXRA, MAPK3, TAL1,
WWC1, CDCA5, E2F4, RPS6KA5, SREBF1, RAC1, ELK1, MCTS1, SPHK2, NUP50, ADAM17, LCK, DUSP5, CEBPA, SULT4A1, SLC6A4, ITGB4, POU5F1, CDKN1B, NR3C1, NUP153, FGFR1, NOXA1, MRTFA, TWIST1,
RPTOR, RSPH3, IRS1, NFATC4, XBP1, MKNK1, RRAS, BAG3, CALD1, SH2B1, TRAP1, NUP214, MYB, STMN1, EIF4G1, BAZ1B, ARRB2, TRPV3, CREBBP, ATF2, CAD, MITF, AR, LYL1, MED1,
LIFR, MAZ, MAP3K11, SYMPK, RAB5A
